Set: ion transmembrane transport (GO:0034220)
Species: Drosophila melanogaster
Database: FlyEnrichr library GO Biological Process 2018
Set type: genes annotated to a Gene Ontology biological process

Genes (30):
- Indy-2 (I'm not dead yet 2)
- CG6927 (uncharacterized protein)
- nAChRalpha3 (nicotinic Acetylcholine Receptor alpha3)
- Grd (Glycine receptor)
- nAChRalpha6 (nicotinic Acetylcholine Receptor alpha6)
- nAChRalpha7 (nicotinic Acetylcholine Receptor alpha7)
- CG33934 (uncharacterized protein)
- SecCl (Secretory chloride channel)
- Rdl (Resistant to dieldrin)
- HisCl1 (Histamine-gated chloride channel subunit 1)
- alka (alkaliphile)
- Nha1 (Na[+]/H[+] hydrogen antiporter 1)
- nAChRbeta3 (nicotinic Acetylcholine Receptor beta3)
- nAChRalpha5 (nicotinic Acetylcholine Receptor alpha5)
- nAChRalpha4 (nicotinic Acetylcholine Receptor alpha4)
- Lcch3 (Ligand-gated chloride channel homolog 3)
- GluClalpha (Glutamate-gated chloride channel subunit alpha)
- Trpm (Transient receptor potential cation channel, subfamily M)
- Indy (I'm not dead yet)
- nAChRbeta2 (nicotinic Acetylcholine Receptor beta2)
- CG7309 (uncharacterized protein)
- nAChRalpha1 (nicotinic Acetylcholine Receptor alpha1)
- NtR (NtR)
- Piezo (piezo)
- nAChRalpha2 (nicotinic Acetylcholine Receptor alpha2)
- pHCl-2 (pH-sensitive chloride channel 2)
- ort (ora transientless)
- nAChRbeta1 (nicotinic Acetylcholine Receptor beta1)
- CG8916 (uncharacterized protein)
- Nha2 (Na[+]/H[+] hydrogen antiporter 2)
